Organism: Rattus norvegicus
Source: miEAA, GO Annotations indirect mature

microRNAs (21):
- rno-miR-1-3p
- rno-miR-101a-3p
- rno-miR-132-3p
- rno-miR-139-5p
- rno-miR-144-3p
- rno-miR-145-5p
- rno-miR-190a-5p
- rno-miR-203a-3p
- rno-miR-206-3p
- rno-miR-21-3p
- rno-miR-21-5p
- rno-miR-212-3p
- rno-miR-216a-5p
- rno-miR-26a-5p
- rno-miR-26b-5p
- rno-miR-27b-3p
- rno-miR-29a-3p
- rno-miR-30a-5p
- rno-miR-320-3p
- rno-miR-351-5p
- rno-miR-378a-3p

microRNA set: protein kinase B signaling (GO:0043491)
